Organism: Homo sapiens
Source: miEAA, miRPathDB GO Biological process mature

microRNAs (3):
- hsa-miR-200b-3p
- hsa-miR-205-5p
- hsa-miR-9-5p

microRNA set: regulation of platelet-derived growth factor receptor-beta signaling pathway
